Orphenadrine H1-Antihistamine Action
Homo sapiens, PathWhiz, Enrichment Map gene sets

Identifier: PW059735

Genes (8):
GNB1 PRKCB NFKB1 GNAQ PLCB1 HRH1 ITPR1 GNG2
